Organism: Homo sapiens
Source: TFLink, small-scale evidence

Targets (5):
- ARF1 (ARF GTPase 1): chromatin immunoprecipitation assay, inferred by curator [GTRD, TRRUST]; PMID 27924024, 29087512, 19380588
- CDKN1A (cyclin dependent kinase inhibitor 1A): inferred by curator [TRRUST]; PMID 29087512, 19380588
- MDM2 (MDM2 proto-oncogene): chromatin immunoprecipitation assay, inferred by curator [GTRD, TRRUST]; PMID 27924024, 29087512, 19380588
- RELA (RELA proto-oncogene, NF-kB subunit): inferred by curator [IntAct_via_DoRothEA]; PMID 24234451, 25609694
- TP53 (tumor protein p53): chromatin immunoprecipitation assay, inferred by curator [GTRD, TRRUST]; PMID 27924024, 29087512, 19380588

Transcription factor: ZBTB2 (zinc finger and BTB domain containing 2)
